microRNA set: DNA-binding transcription repressor activity, RNA polymerase II-specific (GO:0001227)
Species: Rattus norvegicus
Database: miEAA, GO Annotations indirect mature

microRNAs (26):
- rno-let-7a-5p
- rno-miR-127-3p
- rno-miR-132-3p
- rno-miR-133a-3p
- rno-miR-141-3p
- rno-miR-146a-5p
- rno-miR-181a-5p
- rno-miR-18a-5p
- rno-miR-192-5p
- rno-miR-19b-3p
- rno-miR-200a-3p
- rno-miR-200b-3p
- rno-miR-200c-3p
- rno-miR-203a-3p
- rno-miR-21-5p
- rno-miR-212-3p
- rno-miR-215
- rno-miR-24-3p
- rno-miR-27a-3p
- rno-miR-29a-3p
- rno-miR-30a-5p
- rno-miR-30b-5p
- rno-miR-30c-5p
- rno-miR-34a-5p
- rno-miR-429
- rno-miR-9a-5p
